Organism: Homo sapiens
Source: Harmonizome dataset COSMIC Cell Line Gene CNV Profiles
Set type: cell line
Association: gene-cell line associations by copy number variation of gene across cell lines
Measurement: copy number variation by microarray

Low copy number (5):
TMEM50A HIF1A-AS2 RHD HIF1A ALG1L2

Gene list: 769-P
